Organism: Mus musculus
Source: Enrichr library miRTarBase 2017
Set type: experimentally supported targets of a microRNA
Resource: http://mirtarbase.mbc.nctu.edu.tw/

Genes (14):
- Cst3 (cystatin C)
- Ppm1k (protein phosphatase 1K (PP2C domain containing))
- Pax9 (paired box 9)
- Ankle2 (ankyrin repeat and LEM domain containing 2)
- Atxn1 (ataxin 1)
- Iqgap2 (IQ motif containing GTPase activating protein 2)
- Zyg11b (zyg-ll family member B, cell cycle regulator)
- Chrna5 (cholinergic receptor, nicotinic, alpha polypeptide 5)
- Fgl2 (fibrinogen-like protein 2)
- Mbtps2 (membrane-bound transcription factor peptidase, site 2)
- Kcnk3 (potassium channel, subfamily K, member 3)
- Ddx11 (DEAD/H box helicase 11)
- Urb2 (URB2 ribosome biogenesis 2 homolog (S. cerevisiae))
- Msx2 (msh homeobox 2)

Gene list: mmu-miR-684
